# ZFP28 (ZFP28 zinc finger protein)

Organism: Homo sapiens
Source: ChEA3 tissue library, lung
Content: genes co-expressed with the factor in samples of this tissue

Co-expressed genes (300):
ZNF354C TAF9B ZNF730 PURG GPRASP2 ZDHHC17 ZNF300 CCDC14 ARHGAP21 KIDINS220 SLF2 ALS2 PALS1 MICU3 TRPC1 SPTAN1 ZNF841 ZNF112 ZNF582 MYSM1 EPG5 RASAL2 CCNJ DYNC1LI2 ZNF528
TSC1 TCAF1 ALKBH8 MPDZ KIAA0753 RP11-210N13.1 CEP170 RALGAPB RABEP1 ZNF606 ZNF510 STX2 KIRREL1 RP11-478C6.6 GJA3 HECTD2 PRAMEF33 CLCN5 OGA ZNF229 PALM2AKAP2 XPO4 ZKSCAN8 UBP1 HCFC2
ZNF560 SLC5A4 SEPTIN10 PTPDC1 GLS DMTF1 SMAD4 HP1BP3 CLIC4 SLC25A36P1 ZNF304 BNIP3P42 APPBP2 UACA WDR35 SPIN3 AC026369.1 MTR HAO2 ZNF736 RS1 RP11-488L18.4 ZNF135 RP11-551G24.2 ATG2B
CCNT2 MSANTD2 PDCD6IP SPIN1 JCAD BACE1 RELCH WASH5P NAA30 DDHD2 ZNF514 BNIP3P24 ADAMTS6 PAFAH1B1 TEX15 FERMT2 TEX10 NEU3 PIP4K2B CMTR2 ZNF732 CLASP2 UBA6 CT45A2 SCN8A
RP11-317B17.4 SNX18P12 ZNF132 NF2 RANBP2 BNIP3P39 SF3B1 CTC-325H20.7 PEG3 HNRNPU OGT ZFYVE16 MAP4K3 BTBD3 PTPN11 DDX17 CT45A8 PKN2 ZFYVE9 LRCH2 KCNS2 ZZZ3 EPB41L2 PCNX4 ZNF532
ZNF207 SACS DST APC WWC2 ZNF160 SLC25A46 U2SURP PHB1P9 MZF1 LHFPL3 TGM6 HEATR1 SRSF1 RBM25 ZNF84 RP11-575G13.2 DICER1 GPRASP1 CCDC88A PTPN21 ZBTB40 WDR36 POU4F2 ANKRD13A
RP11-508N12.3 FIGN GARIN1B SAMD4A BMPR1A AC008694.3 NLRP4 DCAF17 TEAD1 RAB23 PIK3C2A ERCC6 PCDHB15 TJP1 ZNF740 MAP4 MTMR9 ANAPC1 WASHC4 AKAP11 BNIP3P22 SPTBN1 LRRC40 CYP1D1P PCDHGB3
ZRANB2 CRYZP1 PRDX3P4 PDCD11 RP13-210D15.8 ELP1 HIF1AN CEP192 HSPD1P11 COPB2 SMARCAD1 HERC4 ZNF676 SMURF2 TIA1 TCERG1 CEP164 KIF13A PCDHGB7 NUP205 TDRD9 VN1R87P CT45A9 KPNA4 NR2C2
MRAS GPR45 ATP2B4 MTCL2 BTAF1 SPATA31D1 PROP1 GTF3C3 NOTCH2 SHOC1 DCAF8 POLR2B NF1P7 PCDHB12 ZNF286A RBFOX2 ZC3H14 PGAP1 RNF113B POU2F1 NES PKD2 EML1 RP11-110I1.5 PCDHGB4
MLLT10 ZNF610 ZNF266 RLIMP2 PITRM1 MKLN1 TPM4 RP11-191L9.5 UBR5 SLC9A6 REXO1L8P MIB1 CMTR1 DUSP8P2 ENPP7 RAB11FIP2 LLNLF-136C3.1 SLC25A6P1 RANBP10 BBS10 TMEM252 ZNF418 CUL4A U40455.1 CREBZF
RP11-290L1.6 ZSCAN23 RP11-820K3.4 CLDN20 OR52E3P ITGB1 RP1-142F18.2 OR4G11P GSTA10P LIG3 PCDHA7 YTHDC2 MED15P6 UTP20 UCP3 UBR3 TTC3 RP11-54D18.2 TMX3 RP11-686D22.7 CAMSAP2 UBE2FP3 RP11-333A23.2 LHX4 DDX6
DPPA5 TNRC18P3 TRAK2 TMOD2 AFF4 RP11-573M3.3 ZKSCAN2 TOP2B RBM26 KAT6B MYBL1 SUPT20H EPM2AIP1 PLK5 NEMP1 PARD3B AC068491.3 PCDHGA9 OSBPL8 SERTM1 PTPRS FAN1 BNIP3P10 EXOC1 FBXW8
